Gene list: HSC2 UPPER AERODIGESTIVE TRACT
Species: Homo sapiens
Database: Enrichr library Cancer Cell Line Encyclopedia
Set type: genes highly expressed in a cancer cell line relative to other lines
Resource: https://portals.broadinstitute.org/ccle/home

Genes (101):
- KRT14 (keratin 14)
- LINC00475 (long independently transcribed non-coding RNA 475)
- MYL10 (myosin light chain 10)
- CERS3 (ceramide synthase 3)
- SOX15 (SRY-box transcription factor 15)
- NIPSNAP2 (nipsnap homolog 2)
- COL20A1 (collagen type XX alpha 1 chain)
- LOC100507240
- SPTBN4 (spectrin beta, non-erythrocytic 4)
- ADAM5 (ADAM metallopeptidase domain 5 (pseudogene))
- NUP210P1 (nucleoporin 210 pseudogene 1)
- DQX1 (DEAQ-box RNA dependent ATPase 1)
- WNT10A (Wnt family member 10A)
- KRT1 (keratin 1)
- VRTN (vertebrae development associated)
- LOC100506122
- LOC100506021
- SULT1E1 (sulfotransferase family 1E member 1)
- C1QB (complement C1q B chain)
- GJB5 (gap junction protein beta 5)
- SPATA6L (spermatogenesis associated 6 like)
- GJB6 (gap junction protein beta 6)
- DEFB127 (defensin beta 127)
- NECTIN1 (nectin cell adhesion molecule 1)
- DSG3 (desmoglein 3)
- TTTY14 (testis expressed transcript, Y-linked 14)
- CYYR1 (cysteine and tyrosine rich 1)
- FEZ1 (fasciculation and elongation protein zeta 1)
- LOC100128374
- LOC728012
- PKP1 (plakophilin 1)
- PSD (pleckstrin and Sec7 domain containing)
- REG1A (regenerating family member 1 alpha)
- DUOXA2 (dual oxidase maturation factor 2)
- MIR205 (microRNA 205)
- IGHV4-31 (immunoglobulin heavy variable 4-31)
- LOC100272228
- LOC100506236 (uncharacterized LOC100506236)
- COL4A6 (collagen type IV alpha 6 chain)
- APLN (apelin)
- CCT6A (chaperonin containing TCP1 subunit 6A)
- PROM2 (prominin 2)
- GPR32 (G protein-coupled receptor 32)
- SPEF1 (sperm flagellar and cilia associated 1)
- LOC100128164
- LOC646268
- PPP4R4 (protein phosphatase 4 regulatory subunit 4)
- SEMA6C (semaphorin 6C)
- LOC284561
- LOC100505768
- LANCL2 (LanC like glutathione S-transferase 2)
- PRLH (prolactin releasing hormone)
- IL34 (interleukin 34)
- DLK2 (delta like non-canonical Notch ligand 2)
- ADAM21 (ADAM metallopeptidase domain 21)
- POMT2 (protein O-mannosyltransferase 2)
- TRAJ28 (T cell receptor alpha joining 28)
- AVP (arginine vasopressin)
- CYP11B2 (cytochrome P450 family 11 subfamily B member 2)
- DRC11 (dynein regulatory complex subunit 11)
- CHCHD2 (coiled-coil-helix-coiled-coil-helix domain containing 2)
- MMP13 (matrix metallopeptidase 13)
- CLCA4 (chloride channel accessory 4)
- CYP4F12 (cytochrome P450 family 4 subfamily F member 12)
- LOC100506206
- XK (X-linked Kx blood group antigen, Kell and VPS13A binding protein)
- DUOX1 (dual oxidase 1)
- FAT2 (FAT atypical cadherin 2)
- EGFR (epidermal growth factor receptor)
- NPHS1 (NPHS1 adhesion molecule, nephrin)
- PLCH2 (phospholipase C eta 2)
- SERPINB3 (serpin family B member 3)
- CELA1 (chymotrypsin like elastase 1)
- C20orf141 (chromosome 20 open reading frame 141)
- DMP1 (dentin matrix acidic phosphoprotein 1)
- TMEM151A (transmembrane protein 151A)
- PRX (periaxin)
- LOC100507066
- SH3BP1 (SH3 domain binding protein 1)
- SLC37A2 (solute carrier family 37 member 2)
- PRMT8 (protein arginine methyltransferase 8)
- LOC283335
- PGLYRP4 (peptidoglycan recognition protein 4)
- RPL27A (ribosomal protein L27a)
- MMP28 (matrix metallopeptidase 28)
- ZNF713 (zinc finger protein 713)
- LYLDT1 (lysosomal-lipid droplet tether 1)
- SCGB1A1 (secretoglobin family 1A member 1)
- PRKACG (protein kinase cAMP-activated catalytic subunit gamma)
- COL17A1 (collagen type XVII alpha 1 chain)
- MRPS17 (mitochondrial ribosomal protein S17)
- KRT5 (keratin 5)
- CHCT1 (CHD1 helical C-terminal domain containing 1)
- RIN1 (Ras and Rab interactor 1)
- DSC3 (desmocollin 3)
- KRT15 (keratin 15)
- IL17C (interleukin 17C)
- FAM181B (family with sequence similarity 181 member B)
- DCDC2B (doublecortin domain containing 2B)
- SUMF2 (sulfatase modifying factor 2)
- CLCA2 (chloride channel accessory 2)
